Organism: Mus musculus
Source: CellMarker 2.0
Tissue: Peyer patch
Condition: normal

Marker genes (4):
- Cd3e (CD3 antigen, epsilon polypeptide): reported as CD3; experiment (PMID 24182520)
- Cd4 (CD4 antigen): experiment (PMID 24182520)
- CD8: experiment (PMID 24182520)
- MEL-14: experiment (PMID 1909300)

Cell type: T cell, Peyer patch
Cell Ontology: CL:0000084
Papers: Distribution of MEL-14+ cells in various lymphoid tissues. Immunobiology 1991 (PMID 1909300) | Three-dimensional reconstruction of murine Peyer's patches from immunostained cryosections. Microscopy and microanalysis : the official journal of Microscopy Society of 2013 (PMID 24182520)
